Organism: Homo sapiens
Source: Gene2Phenotype (EMBL-EBI) (part 1 of 12)

Genes (2561):
- AAAS: AAAS-related chalasia-addisonianism-alacrima syndrome (definitive, biallelic autosomal, loss of function) PMID:11062474
- AARS1: AARS1-related early-onset epileptic encephalopathy with persistent myelination defect (strong, biallelic autosomal, loss of function) PMID:25817015
- AASS (aminoadipate-semialdehyde synthase): AASS-related hyperlysinemia (strong, biallelic autosomal, loss of function) PMID:10775527
- ABAT: ABAT-related GABA-transaminase deficiency (definitive, biallelic autosomal, loss of function) PMID:27376954
- ABCA2: ABCA2-related intellectual developmental disorder with poor growth and with or without seizures or ataxia (moderate, biallelic autosomal, loss of function) PMID:29302074
- ABCB11: ABCB11-related intrahepatic cholestasis (definitive, biallelic autosomal, loss of function) PMID:10579978
- ABCB6: ABCB6-related microphthalmia, isolated, with coloboma (limited, monoallelic autosomal, undetermined) PMID:22226084
- ABCB7: ABCB7-related anemia, sideroblastic, with ataxia (definitive, monoallelic X hemizygous, undetermined) PMID:10196363
- ABCC6: ABCC6-related arterial calcification, generalized, of infancy (definitive, biallelic autosomal, loss of function) PMID:10811882
- ABCC9 (ATP binding cassette subfamily C member 9): ABCC9-related Cantu Syndrome (definitive, monoallelic autosomal, gain of function) PMID:22608503; ABCC9-related intellectual disability, myopathy and white matter abnormalities (moderate, biallelic autosomal, loss of function) PMID:31575858
- ABCD1: ABCD1-related adrenoleukodystrophy (definitive, monoallelic X hemizygous, loss of function) PMID:11748843
- ABCD4: ABCD4-related methylmalonic aciduria and homocystinuria, cblJ type (strong, biallelic autosomal, loss of function) PMID:22922874
- ABHD16A: ABHD16A-related spastic paraplegia, intellectual disability and thin corpus callosum (strong, biallelic autosomal, loss of function) PMID:34587489
- ABHD5: ABHD5-related ichthyotic neutral lipid storage disease (definitive, biallelic autosomal, loss of function) PMID:11590543
- ABL1: ABL1-related congenital heart defects and skeletal malformations (strong, monoallelic autosomal, gain of function) PMID:28288113
- ACAD9: ACAD9-related acyl-CoA dehydrogenase family member type 9 deficiency (definitive, biallelic autosomal, loss of function) PMID:17564966
- ACADM: ACADM-related medium chain acyl-CoA dehydrogenase deficiency (definitive, biallelic autosomal, loss of function) PMID:11349232
- ACADS: ACADS-related short chain acyl-CoA dehydrogenase deficiency (definitive, biallelic autosomal, undetermined) PMID:2808706
- ACADVL: ACADVL-related very long chain acyl-CoA dehydrogenase deficiency (definitive, biallelic autosomal, loss of function) PMID:10790204
- ACAN: ACAN-related spondyloepiphyseal dysplasia (definitive, monoallelic autosomal, loss of function) PMID:27710243; ACAN-related spondyloepimetaphyseal dysplasia, aggrecan type (definitive, biallelic autosomal, undetermined) PMID:35314765
- ACAT1: ACAT1-related alpha-methylacetoacetic aciduria (definitive, biallelic autosomal, loss of function) PMID:11914035
- ACBD5: ACBD5-related deficiency (strong, biallelic autosomal, loss of function) PMID:23105016
- ACBD6: ACBD6-related intellectual developmental disorder (strong, biallelic autosomal, loss of function) PMID:21937992
- ACER3: ACER3-related leukodystrophy (strong, biallelic autosomal, undetermined) PMID:26792856
- ACO2: ACO2-related infantile cerebellar-retinal degeneration (definitive, biallelic autosomal, loss of function) PMID:22405087
- ACOX1: ACOX1-related adrenoleukodystrophy pseudoneonatal (definitive, biallelic autosomal, loss of function) PMID:11815777
- ACP5: ACP5-related spondyloenchondrodysplasia with immune dysregulation (definitive, biallelic autosomal, loss of function) PMID:12786759
- ACSL4: ACSL4-related intellectual developmental disorder (strong, monoallelic X hemizygous, loss of function) PMID:11889465
- ACTA1: ACTA1-related nemaline myopathy (strong, biallelic autosomal, undetermined) PMID:10508519
- ACTA2: ACTA2-related Moyamoya disease (strong, monoallelic autosomal, undetermined) PMID:35567597
- ACTB: ACTB-related Baraitser-Winter syndrome (definitive, monoallelic autosomal, gain of function) PMID:22366783; ACTB-related haploinsufficiency syndrome (strong, monoallelic autosomal, loss of function) PMID:29220674
- ACTC1: ACTC1-related distal arthrogryposis with congenital heart disease (moderate, monoallelic autosomal, loss of function) PMID:37457373
- ACTG1: ACTG1-related Baraitser-Winter syndrome (definitive, monoallelic autosomal, gain of function) PMID:22366783
- ACTL6A: ACTL6A-related BAFopathy (developmental disorder with or without cardiac and limb anomalies) (moderate, monoallelic autosomal, loss of function) PMID:28649782
- ACTL6B: ACTL6B-related epileptic encephalopathy, early infantile (definitive, biallelic autosomal, loss of function) PMID:30656450; ACTL6B-related intellectual developmental disorder with severe speech and ambulation defects (limited, monoallelic autosomal, undetermined) PMID:28867141
- ACVR1: ACVR1-related fibrodysplasia ossificans progressiva (strong, monoallelic autosomal, gain of function) PMID:16642017
- ACVR2B (activin A receptor type 2B): ACVR2B-related heterotaxy syndrome (limited, monoallelic autosomal, undetermined) PMID:21864452
- ACY1: ACY1-related aminoacylase 1 deficiency (definitive, biallelic autosomal, loss of function) PMID:16274666
- ADA: ADA-related adenosine deaminase deficiency (definitive, biallelic autosomal, loss of function) PMID:11807006
- ADAM22: ADAM22-related developmental and epileptic encephalopathy (strong, biallelic autosomal, undetermined) PMID:35373813
- ADAMTS15: ADAMTS15-related distal arthrogryposis (moderate, biallelic autosomal, undetermined) PMID:35962790
- ADAMTS18: ADAMTS18-related microcornea, myopic chorioretinal atrophy, and telecanthus (definitive, biallelic autosomal, loss of function) PMID:22686506
- ADAMTS19: ADAMTS19-related cardiac valvular dysplasia (strong, biallelic autosomal, loss of function) PMID:31844321
- ADAMTS9: ADAMTS9-related nephronophthisis related ciliopathy (strong, biallelic autosomal, undetermined) PMID:30609407
- ADAMTSL2: ADAMTSL2-related geleophysic dysplasia (definitive, biallelic autosomal, loss of function) PMID:18677313
- ADAR: ADAR-related dyschromatosis symmetrica hereditaria (definitive, monoallelic autosomal, loss of function) PMID:12916015; ADAR-related Aicardi-Goutieres syndrome associated with a type I interferon signature (definitive, biallelic autosomal, loss of function) PMID:23001123; ADAR-related Aicardi-Goutieres syndrome associated with a type I interferon signature (definitive, monoallelic autosomal, undetermined) PMID:23001123
- ADARB1: ADARB1-related microcephaly, intellectual disability, and seizures (limited, biallelic autosomal, undetermined) PMID:32220291
- ADCY5: ADCY5-related developmental disorder (strong, monoallelic autosomal, undetermined)
- ADGRG1: ADGRG1-related polymicrogyria (definitive, biallelic autosomal, loss of function) PMID:15044805
- ADGRG6: ADGRG6-related lethal congenital contracture syndrome (definitive, biallelic autosomal, loss of function) PMID:26004201
- ADK: ADK-related intellectual developmental disorder (strong, biallelic autosomal, loss of function) PMID:11997462
- ADNP: ADNP-related neurodevelopmental disorder (Helsmoortel-Van der Aa Syndrome) (definitive, monoallelic autosomal, loss of function) PMID:24531329
- ADPRS: ADPRS-related neurodegeneration with developmental delay ataxia and axonal neuropathy (strong, biallelic autosomal, loss of function) PMID:30388405
- ADRA2B: ADRA2B-related intellectual developmental disorder (limited, biallelic autosomal, undetermined) PMID:21937992
- ADSL: ADSL-related adenylosuccinase deficiency (definitive, biallelic autosomal, undetermined) PMID:10090474
- AFF2: AFF2-related fragile X-E intellectual developmental disorder (definitive, monoallelic X hemizygous, undetermined) PMID:10424820
- AFF3: AFF3-related KINSSHIP syndrome (strong, monoallelic autosomal, undetermined) PMID:33961779; AFF3-related intellectual disability (moderate, monoallelic autosomal, undetermined) PMID:38811945
- AFF4: AFF4-related Cornelia de Lange-like syndrome (definitive, monoallelic autosomal, gain of function) PMID:25730767
- AFG2A: AFG2A-related epilepsy, hearing loss, and intellectual developmental disorder syndrome (definitive, biallelic autosomal, loss of function) PMID:26299366
- AFG2B: AFG2B-related sensorineural hearing loss and intellectual disability (moderate, biallelic autosomal, loss of function) PMID:34626583
- AFG3L2 (AFG3 like matrix AAA peptidase subunit 2): AFG3L2-related ataxia and seizures (definitive, biallelic autosomal, loss of function) PMID:22022284
- AGA: AGA-related aspartylglucosaminuria (definitive, biallelic autosomal, loss of function) PMID:1765378
- AGK (acylglycerol kinase): AGK-related Sengers syndrome (definitive, biallelic autosomal, loss of function) PMID:15168109
- AGL: AGL-related glycogen storage disease (definitive, biallelic autosomal, loss of function) PMID:10571954
- AGO1: AGO1-related developmental disorder (strong, monoallelic autosomal, undetermined) PMID:35060114
- AGPAT3: AGPAT3-related intellectual disability and retinitis pigmentosa (limited, biallelic autosomal, loss of function) PMID:28578316
- AGPS: AGPS-related rhizomelic chondrodysplasia punctata (definitive, biallelic autosomal, loss of function) PMID:11152660
- AGTPBP1: AGTPBP1-related neurodegeneration, childhood-onset, with cerebellar atrophy (definitive, biallelic autosomal, loss of function) PMID:28600779
- AGXT: AGXT-related hyperoxaluria, primary (definitive, biallelic autosomal, loss of function) PMID:8101040
- AHDC1: AHDC1-related Xia-Gibbs syndrome (definitive, monoallelic autosomal, loss of function) PMID:24791903
- AHI1: AHI1-related Joubert syndrome (definitive, biallelic autosomal, loss of function) PMID:15467982
- AIFM1: AIFM1-related combined oxidative phosphorylation deficiency (strong, monoallelic X hemizygous, undetermined) PMID:20362274
- AIMP1: AIMP1-related leukodystrophy, hypomyelinating (strong, biallelic autosomal, loss of function) PMID:21092922
- AIPL1: AIPL1-related Leber congenital amaurosis (definitive, biallelic autosomal, loss of function) PMID:10615133
- AIRE: AIRE-related autoimmune polyendocrinopathy syndrome (definitive, biallelic autosomal, loss of function) PMID:12050215
- AK2: AK2-related reticular dysgenesis (definitive, biallelic autosomal, loss of function) PMID:19043416
- AKR1D1: AKR1D1-related bile acid synthesis defect, congenital (definitive, biallelic autosomal, loss of function) PMID:12970144
- AKT1: AKT1-related Proteus syndrome (definitive, monoallelic autosomal, gain of function) PMID:21793738
- AKT2 (AKT serine/threonine kinase 2): AKT2-related hypoinsulinemic hypoglycemia and hemihypertrophy (definitive, monoallelic autosomal, undetermined) PMID:21979934
- AKT3: AKT3-related hemimegalencephaly (strong, monoallelic autosomal, undetermined) PMID:22500628
- ALAD: ALAD-related acute hepatic porphyria (limited, biallelic autosomal, undetermined) PMID:2063868
- ALDH18A1: ALDH18A1-related spastic paraplegia (monoallelic) (definitive, monoallelic autosomal, dominant negative) PMID:26026163; ALDH18A1-related developmental disorder-joint hypermobility-skin laxity with or without metabolic abnormalities (definitive, biallelic autosomal, loss of function) PMID:18478038; ALDH18A1-related cutis laxa (definitive, monoallelic autosomal, gain of function) PMID:26320891
- ALDH1A2: ALDH1A2-related diaphragmatic hernia and pulmonary hypoplasia (strong, biallelic autosomal, undetermined) PMID:33565183
- ALDH1A3: ALDH1A3-related anophthalmia/microphthalmia (definitive, biallelic autosomal, loss of function) PMID:23312594
- ALDH3A2 (aldehyde dehydrogenase 3 family member A2): ALDH3A2-related Sjogren-Larsson syndrome (definitive, biallelic autosomal, loss of function) PMID:10577908
- ALDH4A1 (aldehyde dehydrogenase 4 family member A1): ALDH4A1-related hyperprolinemia (definitive, biallelic autosomal, loss of function) PMID:10780262
- ALDH5A1: ALDH5A1-related succinate semialdehyde dehydrogenase deficiency (definitive, biallelic autosomal, loss of function) PMID:14635103
- ALDH7A1 (aldehyde dehydrogenase 7 family member A1): ALDH7A1-related pyridoxine-dependent epilepsy (definitive, biallelic autosomal, loss of function) PMID:16491085
- ALDOA: ALDOA-related glycogen storage disease (definitive, biallelic autosomal, undetermined) PMID:2825199
- ALG1: ALG1-related congenital disorder of glycosylation (definitive, biallelic autosomal, loss of function) PMID:14973778
- ALG11: ALG11-related congenital disorder of glycosylation (strong, biallelic autosomal, loss of function) PMID:20080937
- ALG12: ALG12-related congenital disorder of glycosylation (definitive, biallelic autosomal, loss of function) PMID:11983712
- ALG13: ALG13-related congenital disorder of glycosylation (strong, monoallelic X heterozygous, undetermined) PMID:22492991
- ALG2: ALG2-related congenital disorder of glycosylation (strong, biallelic autosomal, loss of function) PMID:12684507
- ALG3: ALG3-related congenital disorder of glycosylation (definitive, biallelic autosomal, loss of function) PMID:10581255
- ALG6: ALG6-related congenital disorder of glycosylation (definitive, biallelic autosomal, loss of function) PMID:10359825
- ALG8: ALG8-related congenital disorder of glycosylation (definitive, biallelic autosomal, loss of function) PMID:12480927
- ALG9: ALG9-related congenital disorder of glycosylation (strong, biallelic autosomal, loss of function) PMID:15148656
- ALKBH8: ALKBH8-related intellectual disability, microcephaly and seizures (definitive, biallelic autosomal, undetermined) PMID:31079898
- ALMS1: ALMS1-related Alstrom syndrome (definitive, biallelic autosomal, loss of function) PMID:11941369
- ALPL: ALPL-related hypophosphatasia (definitive, biallelic autosomal, loss of function) PMID:14982838
- ALS2: ALS2-related disorder (definitive, biallelic autosomal, loss of function) PMID:11586297
- ALX1: ALX1-related frontonasal dysplasia (definitive, biallelic autosomal, loss of function) PMID:20451171
- ALX3: ALX3-related frontonasal dysplasia (definitive, biallelic autosomal, loss of function) PMID:19409524
- ALX4: ALX4-related frontonasal dysplasia (definitive, biallelic autosomal, loss of function) PMID:19692347; ALX4-related parietal foramina (definitive, monoallelic autosomal, loss of function) PMID:11106354
- AMER1: AMER1-related osteopathia striata with cranial sclerosis (strong, monoallelic X heterozygous, loss of function) PMID:19079258
- AMFR: AMFR-related spastic paraplegia with or without neurodevelopmental delay (moderate, biallelic autosomal, loss of function) PMID:37119330
- AMOTL1: AMOTL1-related orofacial clefting, cardiac anomalies, and tall stature (moderate, monoallelic autosomal, undetermined) PMID:36751037
- AMPD2: AMPD2-related pontocerebellar hypoplasia (definitive, biallelic autosomal, loss of function) PMID:23911318
- AMT: AMT-related glycine encephalopathy (definitive, biallelic autosomal, loss of function) PMID:29300369
- ANAPC1: ANAPC1-related Rothmund-Thomson syndrome (definitive, biallelic autosomal, loss of function) PMID:31303264
- ANGPT2: ANGPT2-related non-immune hydrops fetalis (limited, biallelic autosomal, loss of function) PMID:34876502
- ANK2: ANK2-related neurodevelopmental disorder (limited, monoallelic autosomal, loss of function) PMID:22542183
- ANKH: ANKH-related craniometaphyseal dysplasia Jackson type (definitive, monoallelic autosomal, loss of function) PMID:11326272; ANKH-related chondrocalcinosis (definitive, monoallelic autosomal, undetermined) PMID:12297987
- ANKRD11: ANKRD11-related KBG syndrome (definitive, monoallelic autosomal, undetermined) PMID:21782149
- ANKRD17: ANKRD17-related neurodevelopmental disorder (strong, monoallelic autosomal, loss of function) PMID:33909992
- ANKRD26: ANKRD26-related thrombocytopenia (strong, monoallelic autosomal, undetermined) PMID:10521306
- ANO1: ANO1-related intestinal disease (limited, biallelic autosomal, loss of function) PMID:32487539
- ANO3: ANO3-related dystonia (strong, monoallelic autosomal, undetermined) PMID:23200863
- ANO5: ANO5-related gnathodiaphyseal dysplasia (moderate, monoallelic autosomal, gain of function) PMID:15124103
- ANTXR1: ANTXR1-related GAPO syndrome (definitive, biallelic autosomal, loss of function) PMID:23602711
- AP1B1: AP1B1-related keratitis-ichthyosis-deafness syndrome (KIDAR) (moderate, biallelic autosomal, undetermined) PMID:31630788
- AP1G1: AP1G1-related intellectual disability (limited, biallelic autosomal, undetermined) PMID:34102099; AP1G1-related intellectual disability and epilepsy (strong, monoallelic autosomal, loss of function) PMID:34102099
- AP1S2: AP1S2-related intellectual developmental disorder (definitive, monoallelic X hemizygous, loss of function) PMID:10398241
- AP2M1: AP2M1-related developmental and epileptic encephalopathy (strong, monoallelic autosomal, undetermined) PMID:31104773
- AP2S1 (adaptor related protein complex 2 subunit sigma 1): AP2S1-related developmental disorder (moderate, monoallelic autosomal, undetermined) PMID:33057194
- AP3B2: AP3B2-related epileptic encephalopathy with optic atrophy (strong, biallelic autosomal, loss of function) PMID:27889060
- AP4B1: AP4B1-related cerebral palsy spastic quadriplegic (strong, biallelic autosomal, loss of function) PMID:21620353
- AP4E1 (adaptor related protein complex 4 subunit epsilon 1): AP4E1-related cerebral palsy spastic quadriplegic (definitive, biallelic autosomal, loss of function) PMID:20972249
- AP4M1: AP4M1-related cerebral palsy spastic quadriplegic (strong, biallelic autosomal, loss of function) PMID:19559397
- AP4S1: AP4S1-related cerebral palsy spastic quadriplegic (strong, biallelic autosomal, loss of function) PMID:21620353
- APC2: APC2-related lissencephaly, subcortical heterotopia, and global developmental delay (strong, biallelic autosomal, loss of function) PMID:31585108
- APTX: APTX-related ataxia with oculomotor apraxia (definitive, biallelic autosomal, loss of function) PMID:11586299
- AR: AR-related spinal and bulb muscul atrophy (definitive, monoallelic X hemizygous, dominant negative) PMID:12470181; AR-related androgen insensitivity syndrome (definitive, monoallelic X hemizygous, loss of function) PMID:10999816
- ARCN1 (archain 1 coat protein complex I subunit delta): ARCN1-related microcephalic dwarfism (strong, monoallelic autosomal, loss of function) PMID:27476655
- ARF1 (ARF GTPase 1): ARF1-related periventricular nodular heterotopia (strong, monoallelic autosomal, undetermined) PMID:28868155
- ARF3: ARF3-related neurodevelopmental disorder (moderate, monoallelic autosomal, dominant negative) PMID:36369169
- ARFGEF1: ARFGEF1-related intellectual disability and epilepsy (strong, monoallelic autosomal, loss of function) PMID:34113008
- ARFGEF2: ARFGEF2-related periventricular heterotopia with microcephaly (strong, biallelic autosomal, loss of function) PMID:14647276
- ARG1: ARG1-related argininemia (definitive, biallelic autosomal, loss of function) PMID:10502833
- ARHGAP31: ARHGAP31-related Adams-Oliver syndrome (strong, monoallelic autosomal, loss of function) PMID:16451141
- ARHGAP35: ARHGAP35-related developmental disorder (definitive, monoallelic autosomal, loss of function) PMID:28641477
- ARHGEF6: ARHGEF6-related intellectual developmental disorder (limited, monoallelic X hemizygous, loss of function)
- ARHGEF9 (Cdc42 guanine nucleotide exchange factor 9): ARHGEF9-related developmental disorder (strong, monoallelic X heterozygous, loss of function) PMID:21633362
- ARID1A: ARID1A-related Coffin-Siris Syndrome (definitive, monoallelic autosomal, loss of function) PMID:22405089
- ARID1B (AT-rich interaction domain 1B): ARID1B-related Coffin-Siris Syndrome (definitive, monoallelic autosomal, loss of function) PMID:22405089
- ARID2: ARID2-related Coffin-Siris like disorder (strong, monoallelic autosomal, loss of function) PMID:28124119
- ARL14EP: ARL14EP-related intellectual developmental disorder (limited, biallelic autosomal, undetermined) PMID:21937992
- ARL3: ARL3-related Joubert syndrome (strong, biallelic autosomal, undetermined) PMID:30269812
- ARL6: ARL6-related Bardet-Biedl syndrome (definitive, biallelic autosomal, loss of function) PMID:10973238; ARL6-related retinal dystrophy (strong, biallelic autosomal, undetermined) PMID:19956407
- ARMC9: ARMC9-related Joubert syndrome (definitive, biallelic autosomal, loss of function) PMID:28625504
- ARNT2: ARNT2-related hypopituitarism, post-natal microcephaly, visual and renal anomalies (limited, biallelic autosomal, loss of function) PMID:24022475
- ARPC4: ARPC4-related microcephaly and developmental delay (strong, monoallelic autosomal, undetermined) PMID:35047857
- ARSA: ARSA-related arylsulfatase A deficiency (definitive, biallelic autosomal, loss of function) PMID:11061266
- ARSB: ARSB-related mucopolysaccharidosis (definitive, biallelic autosomal, loss of function) PMID:1301949
- ARSL (arylsulfatase L): ARSL-related chondrodysplasia punctata (definitive, monoallelic X hemizygous, loss of function) PMID:12567415
- ARX: ARX-related neurodevelopmental spectrum including lissencephaly with genital anomalies and epilepsy to non-syndromic intellectual disability (definitive, monoallelic X hemizygous, loss of function) PMID:10353782
- ASAH1: ASAH1-related Farber lipogranulomatosis (definitive, biallelic autosomal, loss of function) PMID:10610716; ASAH1-related spinal muscular atrophy with progressive myoclonic epilepsy (definitive, biallelic autosomal, loss of function) PMID:22703880
- ASCC1: ASCC1-related prenatal spinal muscular atrophy and congenital bone fractures (strong, biallelic autosomal, loss of function) PMID:26924529
- ASCC3 (activating signal cointegrator 1 complex subunit 3): ASCC3-related intellectual developmental disorder (limited, biallelic autosomal, undetermined) PMID:21937992
- ASCL1: ASCL1-related intellectual developmental disorder (limited, biallelic autosomal, undetermined) PMID:21937992
- ASH1L (ASH1 like histone lysine methyltransferase): ASH1L-related intellectual disability (strong, monoallelic autosomal, undetermined) PMID:25961944
- ASL: ASL-related argininosuccinate lyase deficiency (definitive, biallelic autosomal, loss of function) PMID:12384776
- ASNS: ASNS-related asparagine synthetase deficiency (definitive, biallelic autosomal, loss of function) PMID:24139043
- ASPA: ASPA-related Canavan disease (definitive, biallelic autosomal, loss of function) PMID:10564886
- ASPH: ASPH-related dysmorphism, lens dislocation, anterior segment abnormalities, and filtering blebs (strong, biallelic autosomal, loss of function) PMID:24768550
- ASPM: ASPM-related pirmary microcephaly (definitive, biallelic autosomal, loss of function) PMID:12355089
- ASS1: ASS1-related citrullinemia (definitive, biallelic autosomal, loss of function) PMID:11571557
- ASXL1: ASXL1-related Bohring-Opitz syndrome (definitive, monoallelic autosomal, loss of function) PMID:21706002
- ASXL2: ASXL2-related developmental delay, macrocephaly, and dysmorphic features (strong, monoallelic autosomal, loss of function) PMID:28061364
- ASXL3: ASXL3-related Bainbridge-Ropers syndrome (strong, monoallelic autosomal, loss of function) PMID:23383720
- ATAD3A: ATAD3A-related disorder with global developmental delay, hypotonia, optic atrophy, axonal neuropathy, and hypertrophic cardiomyopathy (definitive, monoallelic autosomal, dominant negative) PMID:27640307; ATAD3A-related disorder with global developmental delay, hypotonia, optic atrophy, axonal neuropathy, and hypertrophic cardiomyopathy (strong, biallelic autosomal, loss of function) PMID:27640307
- ATG12: ATG12-related neurodevelopmental disorder with cerebellar vermis hypoplasia (moderate, biallelic autosomal, loss of function) PMID:41895291
- ATG4D: ATG4D-related neurodevelopmental disorder (limited, biallelic autosomal, undetermined) PMID:36765070
- ATG7: ATG7-related intellectual disability and ataxia (strong, biallelic autosomal, loss of function) PMID:34161705
- ATIC: ATIC-related AICA-ribosiduria (definitive, biallelic autosomal, loss of function) PMID:15114530
- ATL1: ATL1-related hereditary spastic paraplegia (definitive, monoallelic autosomal, undetermined) PMID:35925862
- ATM: ATM-related ataxia-telangiectasia (definitive, biallelic autosomal, loss of function) PMID:11826028
- ATN1: ATN1-related congenital hypotonia, epilepsy, developmental delay, digit abnormalities (strong, monoallelic autosomal, undetermined) PMID:30827498
- ATOH7: ATOH7-related persistent hyperplastic primary vitreous (strong, biallelic autosomal, loss of function) PMID:21441919
- ATP13A2: ATP13A2-related Parkinson disease (moderate, biallelic autosomal, loss of function) PMID:16964263
- ATP1A1: ATP1A1-related renal hypomagnesemia refractory seizures and intellectual disability (strong, monoallelic autosomal, undetermined) PMID:30388404
- ATP1A2: ATP1A2-related migraine, familial hemiplegic (definitive, monoallelic autosomal, loss of function) PMID:17435187; ATP1A2-related epileptic encephalopathy (moderate, monoallelic autosomal, gain of function) PMID:33493807; ATP1A2-related neuronal migration disorder with epilepsy (strong, biallelic autosomal, undetermined) PMID:30690204
- ATP1A3 (ATPase Na+/K+ transporting subunit alpha 3): ATP1A3-related alternating hemiplegia of childhood (strong, monoallelic autosomal, undetermined) PMID:22842232
- ATP2B1: ATP2B1-related neurodevelopmental disorder (moderate, monoallelic autosomal, undetermined) PMID:35358416
- ATP5F1A: ATP5F1A-related failure to thrive, hyperlactatemia and hyperammonemia (strong, monoallelic autosomal, undetermined) PMID:34483339; ATP5F1A-related mitochondrial encephalopathy (strong, biallelic autosomal, undetermined) PMID:23596069
- ATP5F1D: ATP5F1D-related metabolic disorder (strong, biallelic autosomal, undetermined) PMID:29478781
- ATP6AP2: ATP6AP2-related intellectual developmental disorder with epilepsy (limited, monoallelic X hemizygous, undetermined) PMID:15746149
- ATP6V0A1: ATP6V0A1-related developmental disorder (definitive, monoallelic autosomal, undetermined) PMID:28135719
- ATP6V0C: ATP6V0C-related developmental disorder (strong, monoallelic autosomal, loss of function) PMID:24623842
- ATP6V1A: ATP6V1A-related cutis laxa (strong, biallelic autosomal, undetermined) PMID:28065471; ATP6V1A-related epileptic encephalopathy, infantile or early childhood (definitive, monoallelic autosomal, undetermined) PMID:29668857
- ATP6V1B1: ATP6V1B1-related distal renal tubular acidosis with deafness (definitive, biallelic autosomal, loss of function) PMID:12566520
- ATP6V1B2: ATP6V1B2-related Zimmermann-Laband syndrome (strong, monoallelic autosomal, dominant negative) PMID:25915598
- ATP6V1E1: ATP6V1E1-related cutis laxa (strong, biallelic autosomal, undetermined) PMID:28065471
- ATP7A: ATP7A-related spinal muscular atrophy, distal (definitive, monoallelic X hemizygous, undetermined) PMID:19153371; ATP7A-related Menkes disease (definitive, monoallelic X hemizygous, loss of function) PMID:10739752
- ATP8A2 (ATPase phospholipid transporting 8A2): ATP8A2-related cerebellar ataxia, intellectual developmental disorder, and dysequilibrium syndrome (strong, biallelic autosomal, loss of function) PMID:22892528
- ATP8B1: ATP8B1-related intrahepatic cholestasis (definitive, biallelic autosomal, loss of function) PMID:11093741
- ATP9A: ATP9A-related neurodevelopmental disorder (moderate, biallelic autosomal, undetermined) PMID:34379057
- ATR: ATR-related Seckel syndrome (strong, biallelic autosomal, loss of function) PMID:10889046
- ATRX: ATRX-related alpha-thalassemia intellectual developmental disorder syndrome non-deletion type (definitive, monoallelic X hemizygous, loss of function) PMID:10632111
- ATXN7L3: ATXN7L3-related developmental delay, hypotonia and facial dysmorphism (moderate, monoallelic autosomal, loss of function) PMID:38753057
- AUH: AUH-related 3-methylglutaconic aciduria (definitive, biallelic autosomal, loss of function) PMID:10070612
- AUTS2: AUTS2-related syndromic intellectual disability (definitive, monoallelic autosomal, loss of function) PMID:23332918
- AXIN1: AXIN1-related caudal duplication anomaly (limited, monoallelic autosomal, undetermined) PMID:12376942
- B3GALNT2: B3GALNT2-related muscular dystrophy-dystroglycanopathy (congenital with brain and eye anomalies), type A (definitive, biallelic autosomal, loss of function) PMID:23453667
- B3GALT6: B3GALT6-related spondyloepimetaphyseal dysplasia with joint laxity (definitive, biallelic autosomal, loss of function) PMID:23664117
- B3GAT3: B3GAT3-related multiple joint dislocations, contractures, fractures, short stature, and craniofacial dysmorphism with or without congenital heart defects (strong, biallelic autosomal, loss of function) PMID:21763480
- B4GALT1: B4GALT1-related congenital disorder of glycosylation (strong, biallelic autosomal, loss of function) PMID:11901181
- B4GALT7 (beta-1,4-galactosyltransferase 7): B4GALT7-related spondylo-dysplastic Ehlers Danlos syndrome (definitive, biallelic autosomal, loss of function) PMID:10506123
- B9D1: B9D1-related Meckel syndrome (strong, biallelic autosomal, loss of function) PMID:21493627
- BANF1: BANF1-related Nestor-Guillermo progeria syndrome (moderate, biallelic autosomal, loss of function) PMID:21549337
- BAP1: BAP1-related neurodevelopmental syndrome (moderate, monoallelic autosomal, undetermined) PMID:35051358
- BAZ2B: BAZ2B-related neurodevelopmental disorder (limited, monoallelic autosomal, undetermined) PMID:31999386
- BBS1: BBS1-related Bardet-Biedl syndrome (definitive, biallelic autosomal, loss of function) PMID:10577921
- BBS10: BBS10-related Bardet-Biedl syndrome (definitive, biallelic autosomal, loss of function) PMID:16582908
- BBS12: BBS12-related Bardet-Biedl syndrome (definitive, biallelic autosomal, loss of function) PMID:17160889
- BBS2: BBS2-related Bardet-Biedl syndrome (definitive, biallelic autosomal, loss of function) PMID:11285252
- BBS4: BBS4-related Bardet-Biedl syndrome (definitive, biallelic autosomal, loss of function) PMID:11381270
- BBS5: BBS5-related Bardet-Biedl syndrome (definitive, biallelic autosomal, loss of function) PMID:15137946
- BBS7: BBS7-related Bardet-Biedl syndrome (definitive, biallelic autosomal, loss of function) PMID:12567324
- BBS9: BBS9-related Bardet-Biedl syndrome (definitive, biallelic autosomal, loss of function) PMID:16380913
- BCAP31: BCAP31-related deafness, dystonia, and central hypomyelination with disorganization of the Golgi apparatus (definitive, monoallelic X hemizygous, loss of function) PMID:24011989

Panel: G2P DD panel
